GO0000151 ubiquitin ligase complex
Homo sapiens, miEAA, miRWalk GO mature

microRNAs (78):
hsa-let-7a-5p, hsa-let-7b-5p, hsa-let-7e-5p, hsa-let-7g-5p, hsa-miR-1-3p, hsa-miR-101-3p, hsa-miR-103a-3p, hsa-miR-106b-3p, hsa-miR-106b-5p, hsa-miR-122-5p, hsa-miR-1229-3p, hsa-miR-124-3p, hsa-miR-125a-5p, hsa-miR-128-3p, hsa-miR-1296-5p, hsa-miR-1301-3p, hsa-miR-130b-3p, hsa-miR-146a-5p, hsa-miR-148b-3p, hsa-miR-149-5p, hsa-miR-155-5p, hsa-miR-15a-5p, hsa-miR-15b-5p, hsa-miR-16-5p, hsa-miR-17-5p,
hsa-miR-181a-5p, hsa-miR-186-5p, hsa-miR-192-5p, hsa-miR-193b-3p, hsa-miR-194-5p, hsa-miR-195-5p, hsa-miR-196a-5p, hsa-miR-197-3p, hsa-miR-19b-3p, hsa-miR-200b-3p, hsa-miR-200c-3p, hsa-miR-203a-3p, hsa-miR-21-5p, hsa-miR-212-3p, hsa-miR-215-5p, hsa-miR-218-5p, hsa-miR-221-3p, hsa-miR-222-3p, hsa-miR-23b-3p, hsa-miR-24-3p, hsa-miR-25-3p, hsa-miR-26a-5p, hsa-miR-26b-5p, hsa-miR-27a-3p, hsa-miR-302b-3p,
hsa-miR-30a-5p, hsa-miR-30c-5p, hsa-miR-31-5p, hsa-miR-331-3p, hsa-miR-335-5p, hsa-miR-33a-5p, hsa-miR-340-5p, hsa-miR-34a-5p, hsa-miR-375-3p, hsa-miR-378a-3p, hsa-miR-421, hsa-miR-423-3p, hsa-miR-423-5p, hsa-miR-425-5p, hsa-miR-450a-5p, hsa-miR-484, hsa-miR-590-3p, hsa-miR-615-3p, hsa-miR-708-5p, hsa-miR-744-5p, hsa-miR-769-5p, hsa-miR-877-5p, hsa-miR-92a-3p, hsa-miR-92b-3p, hsa-miR-93-5p,
hsa-miR-96-5p, hsa-miR-98-5p, hsa-miR-99b-3p
